# nuclear replisome

Organism: Schizosaccharomyces pombe
Source: Gene Ontology annotations
Aspect: cellular component
Evidence codes: EXP inferred from experiment

A multi-component enzymatic machine at the nuclear replication fork, which mediates DNA replication. Includes DNA primase, one or more DNA polymerases, DNA helicases, and other proteins.

Genes annotated directly (1):
- pfh1 (DNA repair and recombination protein): part of, EXP PMID:27611590

Further genes annotated to more specific terms (13):
ssb1 spp1 ssb3 cdc27 cdc1 rfc1 elg1 spb70 ssb2 cdm1 cdc6 pol1 spp2

Identifier: GO:0043601
Parent terms: is a replisome; is a nuclear protein-containing complex; part of nuclear replication fork
Child terms with annotated genes: alpha DNA polymerase:primase complex (4); DNA replication factor A complex (3); nuclear DNA replication factor C complex (2); delta DNA polymerase complex (4)
